Therapeutic Target Database, literature-reported target

Drugs by highest clinical status
Investigative: Diazaborines (inhibitor)

Function: A key enzyme of the type II fatty acid synthesis (FAS) system. Essential for bacterial metabolism and its sequence conservation across many bacterial species but distinctly different from those of mammalian fatty acid biosynthesis enzymes.
Class: CH-CH donor oxidoreductase
Synonyms: NADH-dependent enoyl-ACP reductase 1; Enoyl-[acyl-carrier-protein] reductase [NADH] 1
Gene: Bact fabI1
Target: Bacterial NADH-dependent enoyl-ACP reductase 1 (Bact fabI1)
